Organism: Gallus gallus
Source: miEAA, miRBase Seed family mature

microRNAs (1):
gga-miR-12270-5p

microRNA set: CAGUAAG
